Vibrio harveyi 1DA3: curated Gene Ontology annotations
Source: UniProt-GOA
Evidence codes: IDA direct assay

magnesium ion binding (molecular function, GO:0000287)
- VME_00770 (D-galactonate dehydratase family member VME_00770): enables, IDA PMID:24697546
